ZNF676 (zinc finger protein 676)
Homo sapiens, ChEA3 tissue library, adipose

Content: genes co-expressed with the factor in samples of this tissue

Co-expressed genes (300):
ABCA10 N4BP2L2 ZNF728 ABCA8 BLTP1 ABCA9 KANSL1L CRYBG3 MON2 SCAF11 ATF7IP ZNF704 B4GALNT2 COBLL1 VPS13C RNF180 RBMS3 BTBD8 IL5 ZNF680 ABCA6 AC006042.8 CLASP2 MTND4LP9 FRYL
PREX2 PZP NUDT16L2P AC074367.1 ZNF208 BRWD1 ZNF280D CEP162 DMD ZNF33BP1 BCL2 GCSAML MKLN1 HIPK3 RALGAPA2 NFIB RP11-241F15.10 SYCP1 BMPR2 LYST SDCBPP1 ZNF107 DOCK4 ABCA5 SNRPGP4
GAB1 RP1-224A6.8 ATF7IP2 ZBTB10 RP11-524O24.2 CAPS2 MAK ZNF736 SENP6 F8 ZEB2 APOL6 SMG1 DNM3 EFCAB13 INO80D TIGD1 UTRN EPS15 CHD9 ZNF441 AHNAK WWP1 OGA ITSN2
RIF1 ARPP19 RP11-459D20.1 PCF11 PPM1A ZNF292 AKAP11 FRMD4B SPTBN1 NFAT5 BAZ2B PHLDB2 ALG13 GPR155 DLG1 SHOC1 DENND11 PGBD2 ELK4 DUSP16 ZBTB44 ZNF708 XRN1 SGK3 SLC68A2P
ZNF33A JMJD1C CFAP69 ARHGAP5 FCRL5 AC096664.2 CTD-2010I16.1 PCM1 BRAF USP34 NR3C2 RP11-749H20.3 CCSER1 TRAPPC3L TCF4 TASOR ST8SIA4 NSD3 NR2C2 ASB4 PHC3 MDM4 TEX35 NFIA CFLAR
H2AZP4 ALPK1 SIK2 ZNF471 DDX6 ELF2 ZC3H11A KRIT1 LPP CTD-2554C21.2 AP000769.1 PIK3CB ZBTB37 PCMTD1 MARCHF6 REV1 SYF2P2 SMARCA2 GLIPR1L1 PIKFYVE RP11-157K17.5 MCTP1 FMO5 ZNF621 FYB2
HMGB3P9 ZDHHC21 DDHD1 TBL1XR1 ANGEL2 CPED1 AL354822.1 ZNF207 THSD7A ZNF429 KLHL24 ADAM32 AC024560.3 USP31 ANKRD12 ARHGAP29 ARHGAP15 LHFPL5 ZNF235 ZNF655 BNIP3P30 FREM1 CNTNAP3B DOP1A RABGAP1L
SYNE2 ALG10B VN1R85P CENPC ANKRD20A8P MBTD1 EXOC6B RGS22 AGBL3 RPL7L1P9 CREBRF SORBS1 PKN2 KMT2C ARHGEF6 FIGN SHPRH SOX5 RMND5A GUCY1A1 FBXO15 DGKH CEP68 SECISBP2 AC002543.2
BNIP3P26 RP11-629O1.3 MGAT4A HERC1 TACC1 KDM7A ITGA1 PPP1R9A RCOR3 SNX18P12 CRYZP1 HYCC2 PIK3CG ZNF493 FGD4 PBRM1 RP11-157L3.11 SETX CTD-2245F17.3 LVRN VPS13A PPP4R3B ATP8A1 AKIRIN1P1 RPL23AP30
ZNF224 RP11-213G2.3 EPB41L2 TECRL ATAD2B GOLGA4 AC007000.10 MAP3K2 ATP9A RP11-263C24.3 NPM1P11 TRMT10B EPPIN ZNF721 PLEKHA5 BICRAL ZNF451 ZFC3H1 FOXN2 CYP46A1 LNPEP ZNRF2 ZNF780A SERPINA10 AL596220.1
PLCB1 RP11-453N18.1 LECT2 AC005477.1 RFX3 PBX1 STX7 THUMPD1 CRISP2 SHE TIMM9P1 POLI CARINH ARFGEF3 UBR5 GCFC2 SH3D19 SETD7 MIS18BP1 TMEM14EP BX004987.1 AP002962.1 PPP1R12B ZNF507 STARD9
DNAH6 ANKRD30A EBF1 CNTRL CEP126 CNTNAP3 ZNF84 KDM4C SPATA6L PTPRB ASH1L FAM184A ATRX FBXO25 DPP8 RP13-225O21.5 ZNF141 PHF3 TLL1 STRN TAS2R30 NLGN4X CCDC186 ZNF776 DDX3P1
